Organism: Homo sapiens
Source: DisGeNET, all sources
Class: Finding

Score 0.1 to 0.3 (12):
CTBP1, LETM1, PLEC, RPS6KA3, WHCR, NSD2, TP63, PTDSS1, CPLX1, MBTPS2, FGFRL1, ASXL1

Disease: Hyperconvex fingernails
UMLS: C1844825
